Organism: Macaca mulatta
Source: Gene Ontology annotations
Aspect: biological process
Evidence codes: IEA electronic annotation

Genes annotated directly: involved in, IEA (12):
- APOBEC3H (apolipoprotein B mRNA editing enzyme catalytic subunit 3H)
- CCL8 (C-C motif chemokine ligand 8)
- CCNK (cyclin K)
- LTF (lactotransferrin)
- PPP1R15A (protein phosphatase 1 regulatory subunit 15A)
- PRKN (parkin RBR E3 ubiquitin protein ligase)
- SMC6 (structural maintenance of chromosomes 6)
- VAPA (VAMP associated protein A)
- VAPB (VAMP associated protein B and C)
- ZBED1 (zinc finger BED-type containing 1)
- ZC3H12A (zinc finger CCCH-type containing 12A)
- ZNRD2 (zinc ribbon domain containing 2)

GO term: host-mediated suppression of viral genome replication
A process in which a host organism interferes with, inhibits or disrupts viral genome replication.
Identifier: GO:0044828
Synonyms: negative regulation by host of viral genome replication
Parent terms: is a host-mediated perturbation of viral process
Regulates: negatively regulates viral genome replication
